Organism: Caenorhabditis elegans
Source: Alliance of Genome Resources disease annotations
Evidence codes: IEA electronic annotation

Associated genes (1):
- acn-1 (Inactive angiotensin-converting enzyme-related protein): implicated via orthology, IEA based on ACE2 (Hsa)

Disease: cerebral malaria
A malaria that involves neurologic damage resulting from blockage of the blood vessels, caused due to the infection of the red blood cells by Plasmodium species.
Identifier: DOID:14069
Synonyms: malarial encephalitis; Malaria Meningitis
Parent terms: is a malaria; is a Central Nervous System Protozoal Infections
